Kekkons (KEK)
Drosophila melanogaster, FlyBase gene groups

Identifier: FBgg0000701
Parent terms: subgroup of Transmembrane receptors (TM-R)

Members (6):
kek1, kek4, kek3, kek5, kek6, kek2
